lhx1a
Danio rerio, FishEnrichr library GO Biological Process 2018

Set type: genes annotated to a Gene Ontology biological process

Genes (22):
smad4a bmp7a spry2 dnaaf11 atl1 acvr1ba vox lzts2a yap1 tle5 ptbp1a pou5f3 dusp6 eve1 usp15 hhex sox11b ventx aida usp25 otud4 tll1
